OVCAR-4
Homo sapiens, Harmonizome dataset COSMIC Cell Line Gene CNV Profiles

Set type: cell line
Association: gene-cell line associations by copy number variation of gene across cell lines
Measurement: copy number variation by microarray

Low copy number (5):
- UGT2B28 (UDP glucuronosyltransferase family 2 member B28)
- AMY2A (amylase alpha 2A)
- AMY1A (amylase alpha 1A)
- CNTNAP3B (contactin associated protein family member 3B)
- BTNL3 (butyrophilin like 3)
